# positive regulation of chemokine (C-C motif) ligand 5 production

Organism: Sus scrofa
Source: Gene Ontology annotations
Aspect: biological process
Evidence codes: IEA electronic annotation

Any process that activates or increases the frequency, rate, or extent of production of chemokine (C-C motif) ligand 5.

Genes annotated directly (3):
- ADCYAP1 (adenylate cyclase activating polypeptide 1): involved in, IEA
- MAVS (mitochondrial antiviral signaling protein): involved in, IEA
- TICAM2 (TIR domain containing adaptor molecule 2): involved in, IEA

Identifier: GO:0071651
Synonyms: positive regulation of CCL5 production; positive regulation of RANTES production; positive regulation of Regulated upon Activation, Normal T-cell Expressed, and Secreted production
Parent terms: is a positive regulation of chemokine production; is a regulation of chemokine (C-C motif) ligand 5 production
Regulates: positively regulates chemokine (C-C motif) ligand 5 production
